Organism: Homo sapiens
Source: Probes & Drugs

Targets (9):
- BMPR2 (bone morphogenetic protein receptor type 2): inhibitor; biochemical pActivity 5.68
- GRK2 (G protein-coupled receptor kinase 2): biochemical pActivity 4.9
- GRK5 (G protein-coupled receptor kinase 5): biochemical pActivity 4.2
- JAK2 (Janus kinase 2): inhibitor; biochemical pActivity 6.12
- PRKX (protein kinase cAMP-dependent X-linked catalytic subunit): inhibitor; biochemical pActivity 5.79
- ROCK1 (Rho associated coiled-coil containing protein kinase 1): inhibitor; biochemical pActivity 7.13; cellular pActivity 8.05
- ROCK2 (Rho associated coiled-coil containing protein kinase 2): inhibitor; biochemical pActivity 7.17
- RPS6KA1 (ribosomal protein S6 kinase A1): biochemical pActivity 5.96
- RPS6KB1 (ribosomal protein S6 kinase B1): biochemical pActivity 5.81

Compound: GSK270822A
